Gene set: mucocutaneous leishmaniasis
Species: Homo sapiens
Database: Harmonizome dataset DISEASES Text-mining Gene-Disease Association Evidence Scores
Description: A leishmaniasis that involves a chronic inflammatory process involving the nasal, pharyngeal, and laryngeal mucosa, which can lead to extensive tissue destruction, caused by protozoan parasites belonging to the genus Leishmania. The infection is characterized by granulomatous lesion which can destroy upper respiratory tract mucosa. (Human Disease Ontology, DOID_9155)
Set type: disease
Association: gene-disease associations from automated text-mining of biomedical literature
Measurement: association by text-mining

Genes (53):
ENTPD8 PKD2L1 ENTPD3 CD4 RPL14 AHSA1 NID1 CCL4 TMBIM6 NELFCD ENTPD1 LTA RBP2 TLR3 STAT4 CCR5 TNFRSF4 FOXP3 GZMM PROP1 RACK1 IL10 CXCL10 CCL5 CCL8
CXCR3 FCER2 CCR2 TCHH IL4 MGAM TNFRSF18 TNF SERPINA4 CXCR1 HSP90AA1 ITGAE DNAH8 SLC26A4 RAG1 IL2RA CCR1 CCL11 AQP2 FOXP2 TIA1 IL2 PNP CXCR2 TAS1R1
SERPINH1 CCR3 ANXA5
